Phenotype: excess intestinal cells
Species: Caenorhabditis elegans
Database: WormBase phenotype annotations
Description: Animals contain an excess number of intestinal cells compared to control. In C. elegans, intestinal cells are derived from E-blastomere. The overproduction of intestinal tissues is a result of other blastomeres adopting an E-like fate or excess cell proliferation in the E lineage.
Identifier: WBPhenotype:0001636
Parent terms: is a intestinal development variant; is a cell number increased; is a cell phenotype

Genes whose perturbation gives this phenotype (106):
- cacn-1 (Splicing factor Cactin): (RNAi) WBPaper00032287
- rsp-4 (putative splicing factor, arginine/serine-rich 4): (RNAi) WBPaper00032287
- isy-1 (Protein isy-1): (RNAi) WBPaper00032287
- rnp-4 (RNA-binding protein rnp-4): (RNAi) WBPaper00032287
- Y116A8C.50 (ncRNA): (RNAi) WBPaper00032287
- snrp-40.1 (U5 small nuclear ribonucleoprotein 40 kDa protein): (RNAi) WBPaper00032287
- ddx-23 (putative ATP-dependent RNA helicase DDX23): (RNAi) WBPaper00032287
- pab-1 (Polyadenylate-binding protein): (RNAi) WBPaper00032287
- hrpc-1 (RRM domain-containing protein): (RNAi) WBPaper00032287
- alg-1 (Protein argonaute-1): (RNAi) WBPaper00028406
- pie-1 (Pharynx and intestine in excess protein 1): (allele) WBPaper00001584
- dcr-1 (Death-promoting deoxyribonuclease): (RNAi) WBPaper00028406
- plrg-1 (Pleiotropic regulator 1): (RNAi) WBPaper00032287
- snrp-40.2 (WD_REPEATS_REGION domain-containing protein): (RNAi) WBPaper00032287
- smg-1 (Serine/threonine-protein kinase smg-1): (RNAi) WBPaper00032287
- snu-66 (SNU66/SART1 family protein): (RNAi) WBPaper00032287
- bcas-2 (Pre-mRNA-splicing factor SPF27): (RNAi) WBPaper00032287
- prp-31 (U4/U6 small nuclear ribonucleoprotein Prp31): (RNAi) WBPaper00032287
- rbm-39 (RRM domain-containing protein): (RNAi) WBPaper00032287
- usp-39 (Ubiquitin carboxyl-terminal hydrolase 39): (RNAi) WBPaper00032287
- lsm-6 (U6 snRNA-associated Sm-like protein LSm6): (RNAi) WBPaper00032287
- oma-1 (CCCH-type zinc finger protein oma-1): (allele) WBPaper00005930
- T01B7.13 (uncharacterized protein): (RNAi) WBPaper00032287
- 21ur-14058 (ncRNA): (allele) WB:WBVar00252039
- prp-40 (Pre-mRNA-processing factor 40 homolog B;WW domain-containing protein ZK1098.1): (RNAi) WBPaper00032287
- rsr-1 (PWI domain-containing protein): (RNAi) WBPaper00032287
- ddx-15 (Pre-mRNA-splicing factor ATP-dependent RNA helicase ddx-15;RNA helicase): (RNAi) WBPaper00032287
- snr-4 (putative small nuclear ribonucleoprotein Sm D2): (RNAi) WBPaper00032287
- snr-3 (Sm domain-containing protein;putative small nuclear ribonucleoprotein Sm D1): (RNAi) WBPaper00032287
- apr-1 (Adenomatous polyposis coli protein;Adenomatous polyposis coli protein-related protein 1): (RNAi) WBPaper00037107
- pabp-2 (RRM domain-containing protein): (RNAi) WBPaper00032287
- frk-1 (Fer-related kinase 1): (RNAi) WBPaper00037107
- mfap-1 (Microfibrillar-associated protein 1): (RNAi) WBPaper00032287
- rsr-2 (SRRM2 protein homolog rsr-2): (RNAi) WBPaper00032287
- mog-5 (putative pre-mRNA-splicing factor ATP-dependent RNA helicase mog-5): (RNAi) WBPaper00032287
- C16C10.4 (putative histone deacetylase complex subunit SAP18): (RNAi) WBPaper00032287
- hrpa-1 (Heterogeneous nuclear ribonucleoprotein A1): (RNAi) WBPaper00032287
- snr-7 (putative small nuclear ribonucleoprotein G): (RNAi) WBPaper00032287
- ruvb-1 (RuvB-like 1): (RNAi) WBPaper00032287
- pop-1 (Protein pop-1): (allele) WBPaper00002330; (RNAi) WBPaper00003331; (RNAi) WBPaper00037107; 1 more
- rsp-2 (putative splicing factor, arginine/serine-rich 2): (RNAi) WBPaper00032287
- prp-6 (Pre-mRNA-processing factor 6): (RNAi) WBPaper00032287
- sftb-1 (Splicing factor 3B subunit 1 domain-containing protein): (RNAi) WBPaper00032287
- bud-31 (Protein BUD31 homolog): (RNAi) WBPaper00032287
- snr-2 (putative small nuclear ribonucleoprotein-associated protein B): (RNAi) WBPaper00032287
- uaf-2 (RNA-binding protein;Splicing factor U2AF 35 kDa subunit): (RNAi) WBPaper00032287
- eftu-2 (Tr-type G domain-containing protein): (RNAi) WBPaper00032287
- prp-38 (Pre-mRNA-splicing factor 38): (RNAi) WBPaper00032287
- lin-62: (allele) WBPaper00005131
- rack-1 (Small ribosomal subunit protein RACK1): (RNAi) WBPaper00032287
- syf-3 (Pre-mRNA-splicing factor Syf1/CRNKL1-like C-terminal HAT-repeats domain-containing protein): (RNAi) WBPaper00032287
- prp-19 (Pre-mRNA-processing factor 19): (RNAi) WBPaper00032287
- lsm-7 (U6 snRNA-associated Sm-like protein LSm7): (RNAi) WBPaper00032287
- teg-4 (Splicing factor 3B subunit 3): (RNAi) WBPaper00032287
- prp-18 (Pre-mRNA-splicing factor 18): (RNAi) WBPaper00032287
- snr-6 (putative small nuclear ribonucleoprotein E): (RNAi) WBPaper00032287
- cki-1 (Cyclin-dependent kinase inhibitor 1): (RNAi) WBPaper00005260; (RNAi) WBPaper00034720; (RNAi) WBPaper00006209
- syf-2 (Pre-mRNA-splicing factor syf-2): (RNAi) WBPaper00032287
- snrp-3 (U1 small nuclear ribonucleoprotein C): (RNAi) WBPaper00032287
- ubl-5 (Ubiquitin-like protein 5): (RNAi) WBPaper00032287
- mag-1 (Protein mago nashi homolog): (RNAi) WBPaper00032287
- gsk-3 (Glycogen synthase kinase-3): (allele) WBPaper00026975; (RNAi) WBPaper00004636
- mog-1 (putative pre-mRNA-splicing factor ATP-dependent RNA helicase mog-1): (RNAi) WBPaper00032287
- 21ur-13119 (ncRNA): (allele) WB:WBVar00252039
- 21ur-14074 (ncRNA): (allele) WB:WBVar00252039
- let-858 (Pre-mRNA-splicing factor CWC22 homolog): (RNAi) WBPaper00032287
- skp-1 (mammalian SKIP (Ski interacting protein) homolog): (RNAi) WBPaper00032287
- prp-8 (Pre-mRNA-splicing factor 8 homolog): (RNAi) WBPaper00032287
- emb-4 (AAA_12 domain-containing protein;DNA2/NAM7 helicase-like C-terminal domain-containing protein;Intron-binding protein aquarius): (RNAi) WBPaper00032287
- stip-1 (Septin and tuftelin-interacting protein 1 homolog;Tuftelin interacting protein N-terminal domain-containing protein): (RNAi) WBPaper00032287
- cyn-11 (Peptidyl-prolyl cis-trans isomerase 11): (RNAi) WBPaper00032287
- sfa-1 (Branchpoint-bridging protein): (RNAi) WBPaper00032287
- sluh-7 (Pre-mRNA-splicing factor SLU7): (RNAi) WBPaper00032287
- cdc-25.1 (M-phase inducer phosphatase cdc-25.1): (allele) WBPaper00005131
- sap-49 (Splicing factor 3B subunit 4): (RNAi) WBPaper00032287
- mog-2 (putative U2 small nuclear ribonucleoprotein A'): (RNAi) WBPaper00032287
- gpch-1 (G patch domain-containing protein 1 homolog): (RNAi) WBPaper00032287
- exc-7 (RRM domain-containing protein): (RNAi) WBPaper00032287
- rnp-3 (RRM domain-containing protein): (RNAi) WBPaper00032287
- rbm-34 (RRM domain-containing protein): (RNAi) WBPaper00032287
- rnp-2 (RRM domain-containing protein): (RNAi) WBPaper00032287
- syf-1 (Pre-mRNA-splicing factor SYF1): (RNAi) WBPaper00032287
- prp-3 (U4/U6 small nuclear ribonucleoprotein Prp3): (RNAi) WBPaper00032287
- rnp-5 (RRM domain-containing protein): (RNAi) WBPaper00032287
- prp-9 (Matrin-type domain-containing protein): (RNAi) WBPaper00032287
- snu-13 (Small nuclear ribonucleoprotein associated homolog 13): (RNAi) WBPaper00032287
- cdc-5L (Cell division cycle 5-like protein): (RNAi) WBPaper00032287
- npr-20 (Thyrotropin-releasing hormone receptor): (RNAi) WBPaper00032287
- snr-5 (putative small nuclear ribonucleoprotein F): (RNAi) WBPaper00032287
- snrp-200 (U5 small nuclear ribonucleoprotein 200 kDa helicase): (RNAi) WBPaper00032287
- prp-21 (uncharacterized protein): (RNAi) WBPaper00032287
- nssp-65 (Activin_recp domain-containing protein): (RNAi) WBPaper00032287
- mbk-2 (Dual specificity tyrosine-phosphorylation-regulated kinase mbk-2): (allele) WBPaper00026975
- prp-17 (Pre-mRNA-processing factor 17): (RNAi) WBPaper00032287
- snr-1 (Small nuclear ribonucleoprotein Sm D3): (RNAi) WBPaper00032287
- gut-2 (U6 snRNA-associated Sm-like protein LSm2): (RNAi) WBPaper00032287
- prp-4 (Pre-mRNA processing factor 4 (PRP4)-like domain-containing protein): (RNAi) WBPaper00032287
- rsp-3 (putative splicing factor, arginine/serine-rich 3): (RNAi) WBPaper00032287
- cdk-1 (Cyclin-dependent kinase 1): (allele) WBPaper00026975
- mtr-4 (mRNA transport homolog 4): (RNAi) WBPaper00032287
- gen-1 (GEN1 Holliday junction resolvase homolog): (RNAi) WBPaper00032287
- mog-4 (putative pre-mRNA-splicing factor ATP-dependent RNA helicase mog-4): (RNAi) WBPaper00032287
- cki-2 (Cyclin-dependent kinase inhibitor domain-containing protein): (RNAi) WBPaper00034720
- rsp-6 (putative splicing factor, arginine/serine-rich 6): (RNAi) WBPaper00032287
- skr-9 (Skp1-related protein): (allele) WB:WBVar00252039
- repo-1 (Splicing factor 3A subunit 2): (RNAi) WBPaper00032287
